Organism: Homo sapiens
Source: singleCellBase
Tissue: NA

Markers, PMID 31348891 (41):
- AGR2 (anterior gradient 2, protein disulphide isomerase family member)
- ATP5MC1 (ATP synthase membrane subunit c locus 1)
- ATP5MC3 (ATP synthase membrane subunit c locus 3)
- CA2 (carbonic anhydrase 2)
- CD9 (CD9 molecule)
- CHCHD10 (coiled-coil-helix-coiled-coil-helix domain containing 10)
- CLDN3 (claudin 3)
- CLDN7 (claudin 7)
- COX5A (cytochrome c oxidase subunit 5A)
- COX5B (cytochrome c oxidase subunit 5B)
- COX6C (cytochrome c oxidase subunit 6C)
- COX7A2 (cytochrome c oxidase subunit 7A2)
- COX7C (cytochrome c oxidase subunit 7C)
- COXFA4L3 (cytochrome c oxidase associated subunit FA4L3)
- EPCAM (epithelial cell adhesion molecule)
- FXYD3 (FXYD domain containing ion transport regulator 3)
- GPR15LG (G protein-coupled receptor 15 ligand)
- GPX2 (glutathione peroxidase 2)
- HMGCS2 (3-hydroxy-3-methylglutaryl-CoA synthase 2)
- KRT18 (keratin 18)
- KRT8 (keratin 8)
- LGALS3 (galectin 3)
- LGALS4 (galectin 4)
- MGST1 (microsomal glutathione S-transferase 1)
- MT1G (metallothionein 1G)
- PIGR (polymeric immunoglobulin receptor)
- RPL10A (ribosomal protein L10a)
- RPS2 (ribosomal protein S2)
- RPS24 (ribosomal protein S24)
- S100A10 (S100 calcium binding protein A10)
- S100A14 (S100 calcium binding protein A14)
- S100A6 (S100 calcium binding protein A6)
- SELENBP1 (selenium binding protein 1)
- SMIM22 (small integral membrane protein 22)
- SRI (sorcin)
- TMEM141 (transmembrane protein 141)
- TMSB10 (thymosin beta 10)
- TSPAN8 (tetraspanin 8)
- TXN (thioredoxin)
- U
- UQCRQ (ubiquinol-cytochrome c reductase complex III subunit VII)

Cell type: Ta 2, NA
Papers: Intra-and Inter-cellular Rewiring of Human Colon during Uicerative Colitis
